# GO0015909 long chain fatty acid transport

Organism: Mus musculus
Source: miEAA, miRWalk GO mature

microRNAs (2):
- mmu-miR-15a-5p
- mmu-miR-27a-3p
